Organism: Homo sapiens
Source: Enrichr library lncHUB lncRNA Co-Expression
Set type: genes whose expression correlates most with the named gene across public RNA-seq samples
Resource: https://amp.pharm.mssm.edu/lnchub/

Genes (100):
- ADAT2 (adenosine deaminase tRNA specific 2)
- AGAP4 (ArfGAP with GTPase domain, ankyrin repeat and PH domain 4)
- AGAP5 (ArfGAP with GTPase domain, ankyrin repeat and PH domain 5)
- AGAP6 (ArfGAP with GTPase domain, ankyrin repeat and PH domain 6)
- ANKRD10 (ankyrin repeat domain 10)
- ANKRD61 (ankyrin repeat domain 61)
- ARGLU1 (arginine and glutamate rich 1)
- C2orf92 (chromosome 2 open reading frame 92)
- CATSPER2 (cation channel sperm associated 2)
- CCDC14 (coiled-coil domain containing 14)
- CCDC66 (coiled-coil domain containing 66)
- CCNL2 (cyclin L2)
- CCNT2 (cyclin T2)
- CDK10 (cyclin dependent kinase 10)
- CENATAC (centrosomal AT-AC splicing factor)
- CEP95 (centrosomal protein 95)
- CLHC1 (clathrin heavy chain linker domain containing 1)
- CLK1 (CDC like kinase 1)
- DMTF1 (cyclin D binding myb like transcription factor 1)
- DYNLT2 (dynein light chain Tctex-type 2)
- FAM156A (family with sequence similarity 156 member A)
- FAM156B (family with sequence similarity 156 member B)
- FAM229A (family with sequence similarity 229 member A)
- FNBP4 (formin binding protein 4)
- GCNT7 (glucosaminyl (N-acetyl) transferase family member 7)
- GIGYF1 (GRB10 interacting GYF protein 1)
- GNRH1 (gonadotropin releasing hormone 1)
- GOLGA6L4 (golgin A6 family like 4)
- GOLGA6L9 (golgin A6 family like 9)
- KHDC4 (KH domain containing 4, pre-mRNA splicing factor)
- L3MBTL1 (L3MBTL histone methyl-lysine binding protein 1)
- LENG8 (leukocyte receptor cluster member 8)
- LRRC37A3 (leucine rich repeat containing 37 member A3)
- LSMEM1 (leucine rich single-pass membrane protein 1)
- LUC7L (LUC7 like)
- LUC7L3 (LUC7 like 3 pre-mRNA splicing factor)
- LY6G5B (lymphocyte antigen 6 family member G5B)
- MITD1 (microtubule interacting and trafficking domain containing 1)
- MSANTD2 (Myb/SANT DNA binding domain containing 2)
- MSH5 (mutS homolog 5)
- MSH5-SAPCD1 (MSH5-SAPCD1 readthrough (NMD candidate))
- N4BP2L2 (NEDD4 binding protein 2 like 2)
- NFAT5 (nuclear factor of activated T cells 5)
- NKTR (natural killer cell triggering receptor)
- NPIPB11 (nuclear pore complex interacting protein family member B11)
- NPIPB12 (nuclear pore complex interacting protein family member B12)
- NPIPB13 (nuclear pore complex interacting protein family, member B13)
- NPIPB2 (nuclear pore complex interacting protein family member B2)
- NPIPB3 (nuclear pore complex interacting protein family member B3)
- NPIPB4 (nuclear pore complex interacting protein family member B4)
- NPIPB5 (nuclear pore complex interacting protein family member B5)
- NPIPB6 (nuclear pore complex interacting protein family member B6)
- NPIPB7 (nuclear pore complex interacting protein family member B7)
- NPIPB8 (nuclear pore complex interacting protein family member B8)
- NPIPB9 (nuclear pore complex interacting protein family member B9)
- ORMDL1 (ORMDL sphingolipid biosynthesis regulator 1)
- PAXBP1 (PAX3 and PAX7 binding protein 1)
- PILRB (paired immunoglobin like type 2 receptor beta)
- PNISR (PNN interacting serine and arginine rich protein)
- PRKRIP1 (PRKR interacting protein 1)
- RBM33 (RNA binding motif protein 33)
- RBM39 (RNA binding motif protein 39)
- RBM6 (RNA binding motif protein 6)
- RGL4 (ral guanine nucleotide dissociation stimulator like 4)
- RNPC3 (RNA binding region (RNP1, RRM) containing 3)
- RSRP1 (arginine and serine rich protein 1)
- SAPCD1 (suppressor APC domain containing 1)
- SH2B1 (SH2B adaptor protein 1)
- SPDYE1 (speedy/RINGO cell cycle regulator family member E1)
- SPDYE5 (speedy/RINGO cell cycle regulator family member E5)
- SREK1 (splicing regulatory glutamic acid and lysine rich protein 1)
- SRSF11 (serine and arginine rich splicing factor 11)
- STX16 (syntaxin 16)
- TAS2R20 (taste 2 receptor member 20)
- TAS2R4 (taste 2 receptor member 4)
- TCERG1 (transcription elongation regulator 1)
- TIA1 (TIA1 cytotoxic granule associated RNA binding protein)
- TRIM52 (tripartite motif containing 52)
- TRMT13 (tRNA methyltransferase 13)
- TSSK3 (testis specific serine kinase 3)
- TTLL3 (tubulin tyrosine ligase like 3)
- UBN2 (ubinuclein 2)
- UPF3A (UPF3A regulator of nonsense mediated mRNA decay)
- WDR27 (WD repeat domain 27)
- ZNF169 (zinc finger protein 169)
- ZNF182 (zinc finger protein 182)
- ZNF224 (zinc finger protein 224)
- ZNF23 (zinc finger protein 23)
- ZNF26 (zinc finger protein 26)
- ZNF337 (zinc finger protein 337)
- ZNF354B (zinc finger protein 354B)
- ZNF493 (zinc finger protein 493)
- ZNF514 (zinc finger protein 514)
- ZNF700 (zinc finger protein 700)
- ZNF782 (zinc finger protein 782)
- ZNF783 (zinc finger protein 783)
- ZNF789 (zinc finger protein 789)
- ZNF83 (zinc finger protein 83)
- ZNF891 (zinc finger protein 891)
- ZRANB2 (zinc finger RANBP2-type containing 2)

Gene list: LINC01004
